Lennox-Gastaut syndrome
Mus musculus, Alliance of Genome Resources disease annotations

A childhood electroclinical syndrome that is characterized by frequent seizures and intellectual disability that present in early childhood.

Identifier: DOID:0050561
Synonyms: childhood epileptic encephalopathy with diffuse slow spikes and waves; epileptic encephalopathy, Lennox-Gastaut type; Lennox-Gastaut syndromes; Lennox syndrome; macrocephaly and epileptic encephalopathy
Parent terms: is a childhood electroclinical syndrome
Evidence codes: TAS traceable author statement

Associated genes (2):
- Gabrb3 (GABRB3, gamma-aminobutyric acid type A receptor subunit beta 3): implicated, TAS (Gabrb3<tm1.1Rmac>) PMID:32467926
- Dgkd (diacylglycerol kinase, delta): implicated, TAS (Dgkd<Gt(RRT600)Byg>) PMID:17357084
